central tolerance induction
Homo sapiens, Gene Ontology annotations

Tolerance induction in the central lymphoid organs: the thymus and bone marrow.

Identifier: GO:0002508
Parent terms: is a tolerance induction
Child terms with annotated genes: central tolerance induction to self antigen (1)
Aspect: biological process
Evidence codes: IEA electronic annotation; ISS sequence or structural similarity

Genes annotated directly (1):
- FOXJ1 (forkhead box J1): involved in, ISS; IEA

Further genes annotated to more specific terms (1):
AIRE
